Organism: Homo sapiens
Source: Enrichr library huMAP
Set type: proteins that physically interact with the named protein or belong to its complex
Resource: http://proteincomplexes.org/

Genes (11):
MED6 MED14 MED27 MED20 MED29 MED22 MED17 MED12L MED23 CDK19 MED13

Gene set: MED31
